Organism: Homo sapiens
Source: Harmonizome dataset HMDB Metabolites of Enzymes
Set type: metabolite
Association: protein-metabolite associations by manual literature curation
Measurement: association by literature curation

Genes (80):
- PLSCR3 (phospholipid scramblase 3)
- PLCH1 (phospholipase C eta 1)
- PIGW (phosphatidylinositol glycan anchor biosynthesis class W)
- PIP4P1 (phosphatidylinositol-4,5-bisphosphate 4-phosphatase 1)
- PLCD3 (phospholipase C delta 3)
- ATP11C (ATPase phospholipid transporting 11C (ATP11C blood group))
- PLCG1 (phospholipase C gamma 1)
- PLSCR4 (phospholipid scramblase 4)
- PIGF (phosphatidylinositol glycan anchor biosynthesis class F)
- PIK3CD (phosphatidylinositol-4,5-bisphosphate 3-kinase catalytic subunit delta)
- PLCH2 (phospholipase C eta 2)
- PITPNA (phosphatidylinositol transfer protein alpha)
- PLCXD3 (phosphatidylinositol specific phospholipase C X domain containing 3)
- PLSCR2 (phospholipid scramblase 2)
- PLCZ1 (phospholipase C zeta 1)
- PIGO (phosphatidylinositol glycan anchor biosynthesis class O)
- PIGB (phosphatidylinositol glycan anchor biosynthesis class B)
- PIGT (phosphatidylinositol glycan anchor biosynthesis class T)
- PIGU (phosphatidylinositol glycan anchor biosynthesis class U)
- ATP8B4 (ATPase phospholipid transporting 8B4 (putative))
- PIGZ (phosphatidylinositol glycan anchor biosynthesis class Z (Gwada blood group))
- ASAP1 (ArfGAP with SH3 domain, ankyrin repeat and PH domain 1)
- PLCB1 (phospholipase C beta 1)
- PIGX (phosphatidylinositol glycan anchor biosynthesis class X)
- ATP9A (ATPase phospholipid transporting 9A)
- ATP10A (ATPase phospholipid transporting 10A (putative))
- PIP4P2 (phosphatidylinositol-4,5-bisphosphate 4-phosphatase 2)
- PREX1 (phosphatidylinositol-3,4,5-trisphosphate dependent Rac exchange factor 1)
- PTDSS1 (phosphatidylserine synthase 1)
- ATP11A (ATPase phospholipid transporting 11A)
- PLCD1 (phospholipase C delta 1)
- PIGG (phosphatidylinositol glycan anchor biosynthesis class G (EMM blood group))
- PIGM (phosphatidylinositol glycan anchor biosynthesis class M)
- PLSCR5 (phospholipid scramblase family member 5)
- INPP5D (inositol polyphosphate-5-phosphatase D)
- PIGY (phosphatidylinositol glycan anchor biosynthesis class Y)
- PITPNB (phosphatidylinositol transfer protein beta)
- PIK3CG (phosphatidylinositol-4,5-bisphosphate 3-kinase catalytic subunit gamma)
- ATP8B3 (ATPase phospholipid transporting 8B3)
- PLCB3 (phospholipase C beta 3)
- PLCB4 (phospholipase C beta 4)
- PIGH (phosphatidylinositol glycan anchor biosynthesis class H)
- PLCB2 (phospholipase C beta 2)
- PTDSS2 (phosphatidylserine synthase 2)
- ATP10B (ATPase phospholipid transporting 10B (putative))
- CAVIN2 (caveolae associated protein 2)
- PIGS (phosphatidylinositol glycan anchor biosynthesis class S)
- PIGC (phosphatidylinositol glycan anchor biosynthesis class C)
- PITPNM3 (PITPNM family member 3)
- PLCXD1 (phosphatidylinositol specific phospholipase C X domain containing 1)
- PIGA (phosphatidylinositol glycan anchor biosynthesis class A)
- INPPL1 (inositol polyphosphate phosphatase like 1)
- PIK3C3 (phosphatidylinositol 3-kinase catalytic subunit type 3)
- PIGN (phosphatidylinositol glycan anchor biosynthesis class N)
- TPTE2 (transmembrane phosphoinositide 3-phosphatase and tensin homolog 2)
- PITPNC1 (phosphatidylinositol transfer protein cytoplasmic 1)
- PLSCR1 (phospholipid scramblase 1)
- PLCXD2 (phosphatidylinositol specific phospholipase C X domain containing 2)
- PITPNM1 (phosphatidylinositol transfer protein membrane associated 1)
- PLCD4 (phospholipase C delta 4)
- PIGQ (phosphatidylinositol glycan anchor biosynthesis class Q)
- PIK3CB (phosphatidylinositol-4,5-bisphosphate 3-kinase catalytic subunit beta)
- PIGL (phosphatidylinositol glycan anchor biosynthesis class L)
- PLA1A (phospholipase A1 member A)
- PIGV (phosphatidylinositol glycan anchor biosynthesis class V)
- PITPNM2 (phosphatidylinositol transfer protein membrane associated 2)
- PLTP (phospholipid transfer protein)
- PTEN (phosphatase and tensin homolog)
- PISD (phosphatidylserine decarboxylase)
- PLEKHA8 (pleckstrin homology domain containing A8)
- PLCG2 (phospholipase C gamma 2)
- ATP8A1 (ATPase phospholipid transporting 8A1)
- ACAP1 (ArfGAP with coiled-coil, ankyrin repeat and PH domains 1)
- ATP8A2 (ATPase phospholipid transporting 8A2)
- ATP10D (ATPase phospholipid transporting 10D (putative))
- ATP8B2 (ATPase phospholipid transporting 8B2)
- ATP11B (ATPase phospholipid transporting 11B (putative))
- PLCE1 (phospholipase C epsilon 1)
- ATP8B1 (ATPase phospholipid transporting 8B1)
- PIK3CA (phosphatidylinositol-4,5-bisphosphate 3-kinase catalytic subunit alpha)

Gene set: PIP2(18:2(9Z,12Z)/20:3(8Z,11Z,14Z))
Link: http://www.hmdb.ca/metabolites/HMDB10107
